cytoplasmic vesicle lumen
Mus musculus, Gene Ontology annotations

The volume enclosed by a cytoplasmic vesicle.

Identifier: GO:0060205
Parent terms: is a vesicle lumen; is a intracellular organelle lumen; part of cytoplasmic vesicle
Child terms with annotated genes: synaptic vesicle lumen (1); secretory granule lumen (23)
Aspect: cellular component
Evidence codes: IEA electronic annotation; ISO sequence orthology; ISS sequence or structural similarity

Genes annotated directly (4):
- Ada (adenosine deaminase): located in, IEA; ISO
- Fasl (Fas ligand): located in, IEA
- Lcn2 (lipocalin 2): located in, ISS; IEA; ISO
- Serpini1 (serine (or cysteine) peptidase inhibitor, clade I, member 1): located in, IEA; ISO

Further genes annotated to more specific terms (22):
- Crh (corticotropin releasing hormone)
- Ghrl (ghrelin)
- Gcg (glucagon)
- Gip (gastric inhibitory polypeptide)
- Ins1 (insulin I)
- Spaca7 (sperm acrosome associated 7)
- Igf1 (insulin-like growth factor 1)
- Spata31 (spermatogenesis associated 31)
- Vps13a (vacuolar protein sorting 13A)
- Penk (preproenkephalin)
- Pdyn (prodynorphin)
- Hcrt (hypocretin)
- Grp (gastrin releasing peptide)
- Pcsk1 (proprotein convertase subtilisin/kexin type 1)
- Cck (cholecystokinin)
- Prtn3 (proteinase 3)
- Pcsk2 (proprotein convertase subtilisin/kexin type 2)
- Adcyap1 (adenylate cyclase activating polypeptide 1)
- Dbh (dopamine beta hydroxylase)
- Prss57 (serine protease 57)
- Ins2 (insulin II)
- Zp3r (zona pellucida 3 receptor)
